# GOBP_REGULATION_OF_CALCIUM_ION_DEPENDENT_EXOCYTOSIS

Organism: Homo sapiens
Source: MSigDB 2026.2.Hs, GO biological process

regulation of calcium ion-dependent exocytosis

Members (38):
- KCNB1 (potassium voltage-gated channel subfamily B member 1)
- TRPV6 (transient receptor potential cation channel subfamily V member 6)
- HYAL3 (hyaluronidase 3)
- GPX5 (glutathione peroxidase 5)
- RPH3A (rabphilin 3A)
- SYT2 (synaptotagmin 2)
- SYT5 (synaptotagmin 5)
- BAIAP3 (BAI1 associated protein 3)
- GNAI2 (G protein subunit alpha i2)
- SYT8 (synaptotagmin 8)
- SYT17 (synaptotagmin 17)
- SYT11 (synaptotagmin 11)
- PPP3CA (protein phosphatase 3 catalytic subunit alpha)
- SYT3 (synaptotagmin 3)
- REST (RE1 silencing transcription factor)
- SYT12 (synaptotagmin 12)
- STX1A (syntaxin 1A)
- RPH3AL (rabphilin 3A like (without C2 domains))
- DOC2A (double C2 domain alpha)
- STXBP3 (syntaxin binding protein 3)
- SYT13 (synaptotagmin 13)
- SYT9 (synaptotagmin 9)
- STXBP1 (syntaxin binding protein 1)
- RAB3GAP1 (RAB3 GTPase activating protein catalytic subunit 1)
- SYT10 (synaptotagmin 10)
- SYT7 (synaptotagmin 7)
- SYT4 (synaptotagmin 4)
- DOC2B (double C2 domain beta)
- ADRA2A (adrenoceptor alpha 2A)
- CBARP (CACN subunit beta associated regulatory protein)
- RAB3A (RAB3A, member RAS oncogene family)
- ZP3 (zona pellucida glycoprotein 3)
- SCAMP5 (secretory carrier membrane protein 5)
- SYT6 (synaptotagmin 6)
- CDK5 (cyclin dependent kinase 5)
- CACNA1B (calcium voltage-gated channel subunit alpha1 B)
- SYT1 (synaptotagmin 1)
- SYT15 (synaptotagmin 15)

Exact source: GO:0017158
